Organism: Sus scrofa
Source: Gene Ontology annotations
Aspect: biological process
Evidence codes: IEA electronic annotation

Genes annotated directly: involved in, IEA (4):
- HIP1R (huntingtin interacting protein 1 related)
- LRRK2 (leucine rich repeat kinase 2)
- BOK (BCL2 family apoptosis regulator BOK)
- GSK3A (glycogen synthase kinase 3 alpha)

GO term: positive regulation of mitochondrial outer membrane permeabilization involved in apoptotic signaling pathway
Any process that activates or increases the frequency, rate or extent of mitochondrial outer membrane permeabilization involved in apoptotic signaling pathway.
Identifier: GO:1901030
Synonyms: positive regulation of MOMP; up regulation of mitochondrial outer membrane permeabilization; up regulation of MOMP; up-regulation of mitochondrial outer membrane permeabilization; up-regulation of MOMP; upregulation of mitochondrial outer membrane permeabilization
Parent terms: is a positive regulation of organelle organization; is a positive regulation of mitochondrial membrane permeability; is a positive regulation of transport; is a regulation of mitochondrial outer membrane permeabilization involved in apoptotic signaling pathway
Regulates: positively regulates mitochondrial outer membrane permeabilization
